microRNA set: RAD52
Species: Homo sapiens
Database: miEAA, miRTarBase mature

microRNAs (4):
hsa-miR-210-3p, hsa-miR-3671, hsa-miR-373-3p, hsa-miR-607
